Transcription factor: NPAS3 (neuronal PAS domain protein 3)
Species: Homo sapiens
Database: ChEA3 tissue library, pancreas
Content: genes co-expressed with the factor in samples of this tissue

Co-expressed genes (299):
GRIK2, EML6, AGBL4, CACNA1A, FOXP2, ANKS1B, CACNB2, A1CF, ENPP1, SCN3A, WNK3, SLITRK1, SCN8A, FZD3, EYS, PCDH17, UNC79, NYAP2, ATP8A2, RAB3B, MAGI2, PBOV1, KSR2, SYT14, KCNN3,
KCNJ6, ZNF280B, ST18, RALGAPA1, ICA1L, TDRD6, AKAP6, SCN3B, NRXN1, PAK3, MYO16, WDFY3, RNF150, RADX, CSRNP3, NOVA1, ZNF462, RAB3C, LLNLF-187D8.1, NOVA2, CLCC1, TNRC6B, TMEM65, PHYHIPL, LCORL,
ARFGEF3, GALNT13, AMER3, GRIA3, PRLHR, NLGN1, MYO3A, PDE3B, FGF12, ZDHHC15, PRKN, ZNF652, SERPINA10, PGR, MTMR7, CFAP144P1, FLVCR1, KCNB2, MAPK10, RGS7, USP27X, RP11-353N4.5, GCH1, SPATA6, APC,
RIMS2, ZNF254, EML5, FRRS1L, PCLO, ITPR1, RPL5P14, AC019097.7, PDK3, MIA2, PPP4R4, DMGDH, HNRNPA3P11, ABHD18, CACNA1D, ZNF93, NCAM1, SOX5, GPLD1, ROR1, ZNF268, DPP6, KIF1B, NHLRC2, HYDIN2,
CEP126, STXBP4, ELL2, TMEM178B, NALCN, ILF2P1, SEMA6D, GRM7, FAM167A, ZDBF2, FRY, GRM8, SOX6, ASTN1, TTC17, DSCAM, ARID5B, DZIP3, NMNAT2, THRB, TMEM33, GNAI1, SLC7A14, SERAC1, TNR,
LRRTM2, VPS13C, ZNF483, RGPD6, NOL4, ZBTB20, EGFEM1P, ESRRG, KCND3, FFAR2, POU6F2, AP3B2, SLC41A2, TMOD2, VSTM2A, FAM171B, CELF4, GPATCH2L, PLPPR4, NT5DC3, METTL24, PIAS2, ZNF876P, HELZ, STXBP5L,
HS6ST3, ENAM, OFD1P17, STXBP5, TTBK2, KL, HADHAP1, ANK2, RUFY3, RAPGEF4, TMEM132D, RNF180, DMXL2, ANKUB1, HNRNPA1P6, CCDC186, FSTL5, PDZD2, KIAA0825, TPM4P1, SYCP1, JAKMIP2, DENND4A, ZFAND4, SEMA3E,
ANKRD45, MTCO3P28, PEG3, SAMD12, ATP8A2P2, SLC24A5, CPEB3, NAV1, MARVELD2, ZNF100, HS3ST3B1, ARIH1, CHST9, ZC3H10, SLC1A2, SHISA7, TADA1, ILDR2, PLAG1, DOP1A, OAZ3, CTXND1, CA10, MTRNR2L12, SAR1B,
MYT1L, GDAP2, TOX4, MBD5, DICER1, PRLR, TBC1D19, SNTG1, QRSL1P3, TMPRSS11B, TIGIT, GPR75, CPEB1, RPS6KA6, SLC26A4, AMMECR1LP1, DPPA4, ENPP2, USP45, DCUN1D3, ZNF843, KLHL42, XRN1, PRKCE, PAPPA2,
AL022397.1, SSBP2, PPIAL4G, AC026369.1, ULK4, SCN11A, ST8SIA3, ECT2L, IL5RA, SLC22A15, MIGA1, PPARA, DNAH12, AC017078.1, SLC35F4, ARHGEF9, UNC80, ADGRV1, CYP4F62P, GLB1L3, DAAM1, GRIA2, DNAH6, INTS6, LRP2BP,
EPB41L3, FBXL17, SNURF, USP44, RAD51AP1P1, TRIM2, PPP1R9A, ETFDH, PLEKHA1, SETBP1, ZNF570, ZFP3, EPC1, PCDHB1, FAM135B, RP11-114M5.1, TSHR, PDIK1L, NFASC, CNOT4, ADGRG2, MKRN5P, UBN2, DR1, FAM135A,
MLLT10, CYP4V2, AC063976.7, NEXMIF, MLYCD, KAT7, LHFPL7, MCOLN3, WSCD1, CLOCK, TIAM1, EPM2A, TMEM130, MTRNR2L7, SSTR2, RP4-730D4.1, RP11-792A8.3, ADAM29, CACNA1C, AGO3, AC006427.2, NAV3, EIF2S2P5, ZNF280D
